# sphingomyelin catabolic process

Organism: Drosophila melanogaster
Source: Gene Ontology annotations
Aspect: biological process
Evidence codes: IBA biological aspect of ancestor; IEA electronic annotation; ISS sequence or structural similarity

The chemical reactions and pathways resulting in the breakdown of sphingomyelin, N-acyl-4-sphingenyl-1-O-phosphorylcholine.

Genes annotated directly (4):
- CG15533 (uncharacterized protein): involved in, IEA; IBA
- CG6962 (uncharacterized protein): involved in, IBA; ISS PMID:16517606
- CG15534 (uncharacterized protein): involved in, IEA; IBA
- CG3376 (uncharacterized protein): involved in, IEA; IBA

Identifier: GO:0006685
Synonyms: sphingomyelin breakdown; sphingomyelin catabolism; sphingomyelin degradation
Parent terms: is a sphingomyelin metabolic process; is a phospholipid catabolic process; is a sphingolipid catabolic process
